# Spatulate ribs

Organism: Homo sapiens
Source: Human Phenotype Ontology gene annotations

Ribs that are increased in width and taper to the posterior ends.

Genes with this phenotype in their diseases (4):
- COMP (cartilage oligomeric matrix protein): pseudoachondroplasia (OMIM:177170)
- GUSB (glucuronidase beta): mucopolysaccharidosis type 7 (OMIM:253220, 1/1)
- ARSK (arylsulfatase family member K): mucopolysaccharidosis, type 10 (OMIM:619698, 4/4)
- GLB1 (galactosidase beta 1): GM1 gangliosidosis type 1 (ORPHA:79255, occasional)

Identifier: HP:0012307
Parent terms: is a Broad ribs
